Organism: Homo sapiens
Source: Gene Ontology annotations
Aspect: cellular component
Evidence codes: IMP mutant phenotype; TAS traceable author statement

Genes annotated directly (3):
- NCBP1 (nuclear cap binding protein subunit 1): part of, IMP PMID:23793891; TAS PMID:26382858
- NCBP2 (nuclear cap binding protein subunit 2): part of, IMP PMID:23793891
- NCBP3 (nuclear cap binding subunit 3): part of, TAS PMID:26382858

Further genes annotated to more specific terms (14):
- EIF4G1 (eukaryotic translation initiation factor 4 gamma 1)
- EIF4H (eukaryotic translation initiation factor 4H)
- EIF4EBP3 (eukaryotic translation initiation factor 4E binding protein 3)
- EIF4B (eukaryotic translation initiation factor 4B)
- EIF4G3 (eukaryotic translation initiation factor 4 gamma 3)
- EIF4E (eukaryotic translation initiation factor 4E)
- EIF4G2 (eukaryotic translation initiation factor 4 gamma 2)
- EIF4A2 (eukaryotic translation initiation factor 4A2)
- EIF4A1 (eukaryotic translation initiation factor 4A1)
- EIF4E1B (eukaryotic translation initiation factor 4E family member 1B)
- EIF4E3 (eukaryotic translation initiation factor 4E family member 3)
- OTUD6B (OTU deubiquitinase 6B)
- NCBP2L (nuclear cap binding protein subunit 2 like)
- EIF4E2 (eukaryotic translation initiation factor 4E family member 2)

GO term: RNA cap binding complex
A protein complex that binds to an RNA cap structure to mediate RNA processing and/or translation initiation.
Identifier: GO:0034518
Parent terms: is a intracellular protein-containing complex
Child terms with annotated genes: nuclear cap binding complex (4); eukaryotic translation initiation factor 4F complex (13)
